MAGI3
Homo sapiens, Harmonizome dataset Pathway Commons Protein-Protein Interactions

membrane associated guanylate kinase, WW and PDZ domain containing 3.  (NCBI Entrez Gene Database, 260425)

Link: http://www.ncbi.nlm.nih.gov/gene/260425
Set type: interacting protein
Association: protein-protein associations from low-throughput or high-throughput protein-protein interaction data
Measurement: association by data aggregation

Genes (31):
ADGRB1, FZD4, NRCAM, VPS35, WDR3, USP43, FZD7, TJP1, ADRB1, PALS1, FN3KRP, MED28, DSCAML1, YWHAE, PTEN, TJP2, PTPRB, SSTR3, UBC, PSME3, TNK2, YWHAB, VANGL2, TGFA, PDCD2,
PLXNB3, GOPC, GRIN2B, ADRB2, HSPA1B, YWHAH
